GREM1
Homo sapiens, miEAA, NPInter mature

microRNAs (71):
hsa-miR-1-3p, hsa-miR-103a-2-5p, hsa-miR-107, hsa-miR-10a-3p, hsa-miR-1251-5p, hsa-miR-1260a, hsa-miR-1260b, hsa-miR-1270, hsa-miR-130b-3p, hsa-miR-135a-3p, hsa-miR-138-2-3p, hsa-miR-150-3p, hsa-miR-15b-3p, hsa-miR-16-1-3p, hsa-miR-182-3p, hsa-miR-190a-5p, hsa-miR-190b-5p, hsa-miR-193a-3p, hsa-miR-193b-3p, hsa-miR-195-3p, hsa-miR-199a-3p, hsa-miR-199b-3p, hsa-miR-2053, hsa-miR-2054, hsa-miR-206,
hsa-miR-218-1-3p, hsa-miR-222-3p, hsa-miR-27a-3p, hsa-miR-27b-3p, hsa-miR-29b-1-5p, hsa-miR-3129-5p, hsa-miR-3138, hsa-miR-3145-3p, hsa-miR-3162-5p, hsa-miR-3166, hsa-miR-3174, hsa-miR-3193, hsa-miR-33b-3p, hsa-miR-369-3p, hsa-miR-373-3p, hsa-miR-374c-5p, hsa-miR-4287, hsa-miR-4298, hsa-miR-492, hsa-miR-497-3p, hsa-miR-518e-3p, hsa-miR-519a-3p, hsa-miR-519b-3p, hsa-miR-519c-3p, hsa-miR-519e-3p,
hsa-miR-520d-3p, hsa-miR-522-3p, hsa-miR-523-3p, hsa-miR-524-3p, hsa-miR-526b-3p, hsa-miR-532-3p, hsa-miR-568, hsa-miR-580-3p, hsa-miR-582-3p, hsa-miR-603, hsa-miR-605-5p, hsa-miR-606, hsa-miR-608, hsa-miR-613, hsa-miR-616-3p, hsa-miR-651-5p, hsa-miR-655-3p, hsa-miR-892a, hsa-miR-921, hsa-miR-92a-2-5p, hsa-miR-942-5p
